inflammatory response to wounding
Macaca mulatta, Gene Ontology annotations

The immediate defensive reaction by vertebrate tissue to injury caused by chemical or physical agents.

Identifier: GO:0090594
Parent terms: is a inflammatory response; is a response to wounding
Child terms with annotated genes: wound healing involved in inflammatory response (4)
Aspect: biological process
Evidence codes: IEA electronic annotation; ISS sequence or structural similarity

Genes annotated directly (1):
- CCR2 (C-C motif chemokine receptor 2): involved in, IEA; ISS

Genes annotated directly: involved in, IEA (5):
IL6 MAPK9 NXPE3 TLR3 TNF

Further genes annotated to more specific terms (4):
- HMOX1 (heme oxygenase 1)
- TLR4 (toll like receptor 4)
- F2R (coagulation factor II thrombin receptor)
- HIF1A (hypoxia inducible factor 1 subunit alpha)
